Set: SU11652 TTD 00011106
Species: Homo sapiens
Database: Enrichr library DSigDB
Set type: genes related to a drug: targets, kinase assay hits, perturbation signatures and literature links
Resource: http://tanlab.ucdenver.edu/DSigDB/DSigDBv1.0/

Genes (14):
PDGFRB PAK4 PAK5 KDR MAP3K5 SLK PDGFRA CSNK1G2 STK16 CSNK1G1 NEK2 FLT1 PIM1 PAK6
